Organism: Mus musculus
Source: Gene Ontology annotations
Aspect: biological process
Evidence codes: IDA direct assay; IMP mutant phenotype; IPI physical interaction; ISO sequence orthology

Genes annotated directly (16):
- Ahcy (S-adenosylhomocysteine hydrolase): involved in, IDA PMID:1711890
- Cbs (cystathionine beta-synthase): involved in, ISO PMID:6456763
- Cth (cystathionine gamma lyase): involved in, IDA PMID:16444005
- Eefsec (eukaryotic elongation factor, selenocysteine-tRNA-specific): involved in, IDA PMID:11265756; IDA PMID:22992746
- Hnmt (histamine N-methyltransferase): involved in, IDA PMID:1711890
- Inmt (indolethylamine N-methyltransferase): involved in, IDA PMID:3350800; ISO PMID:38159853
- Mat1a (methionine adenosyltransferase 1A): involved in, ISO PMID:2339986
- Pstk (phosphoseryl-tRNA kinase): involved in, IDA PMID:17194211
- Sars1 (seryl-tRNA synthetase 1): involved in, IDA PMID:1622399
- Scly (selenocysteine lyase): acts upstream of or within, IMP (occurs in liver) PMID:22890841 | involved in, IDA PMID:10692412
- Secisbp2 (SECIS binding protein 2): involved in, IPI with Eefsec PMID:11265756
- Selenop (selenoprotein P): acts upstream of or within, IDA PMID:12574155; IMP PMID:12574155; IMP PMID:14664694; IMP PMID:14704310
- Sephs2 (selenophosphate synthetase 2): acts upstream of or within, IDA PMID:17346238; IMP PMID:17346238 | involved in, IDA PMID:17194211; IMP PMID:17346238
- Sepsecs (Sep (O-phosphoserine) tRNA:Sec (selenocysteine) tRNA synthase): involved in, IDA PMID:17194211
- Tpmt (thiopurine methyltransferase): involved in, ISO PMID:38159853
- Txnrd1 (thioredoxin reductase 1): involved in, IDA PMID:11782468; IDA PMID:21038895

GO term: selenium compound metabolic process
The chemical reactions and pathways involving compounds that contain selenium, such as selenocysteine.
Identifier: GO:0001887
Synonyms: selenium compound metabolism; selenium metabolic process; selenium metabolism
Parent terms: is a metabolic process
